Organism: Mus musculus
Source: miEAA, GO Annotations indirect mature

microRNAs (1):
- mmu-miR-124-3p

microRNA set: succinate-CoA ligase (GDP-forming) activity (GO:0004776)
